familial hypertrophic cardiomyopathy.
Homo sapiens, Harmonizome dataset GAD Gene-Disease Associations

A form of CARDIAC MUSCLE disease, characterized by left and/or right ventricular hypertrophy (HYPERTROPHY, LEFT VENTRICULAR; HYPERTROPHY, RIGHT VENTRICULAR), frequent asymmetrical involvement of the HEART SEPTUM, and normal or reduced left ventricular volume. Risk factors include HYPERTENSION; AORTIC STENOSIS; and gene MUTATION; (FAMILIAL HYPERTROPHIC CARDIOMYOPATHY).. A condition in which the myocardium is hypertrophied without an obvious cause. The hypertrophy is generally asymmetric and may be associated with obstruction of the ventricular outflow tract. (Experimental Factor Ontology, EFO_0000538)

Set type: disease
Association: gene-disease associations curated from genetic association studies
Measurement: genetic association by data aggregation from genome-wide association and other genetic association studies

Genes (1):
MYBPC3
